Phenotype: entropion
Species: Mus musculus
Database: Mouse Genome Informatics, Mammalian Phenotype annotations of single-gene genotypes
Description: abnormal inward rolling of the eyelid, most commonly the lower lid
Identifier: MP:0006165
Synonyms: inverted eye lids; inverted eyelid; rolled in eyelids
Parent terms: is a abnormal eyelid morphology

Genes whose perturbation gives this phenotype (1):
- Ror2 (receptor tyrosine kinase-like orphan receptor 2): Ror2<tm1Anec>/Ror2<tm1Anec> PMID:18353862
